Ciclesonide
Homo sapiens, DSigDB

Evidence: approved drug, PubChem bioassay activity

Targets (3):
- AR (androgen receptor): Potency 0.0133 uM
- ESR1 (estrogen receptor 1): Potency 21.3138 uM; Ratio Potency (uM) 22.5767 uM
- NR3C1 (nuclear receptor subfamily 3 group C member 1): Ratio Potency (uM) 0.0126432 uM
